Phenotype: auxotrophy (tryptophan)
Species: Candida albicans SC5314
Database: Candida Genome Database phenotype annotations
Parent terms: is a auxotrophy

Genes whose perturbation gives this phenotype (1):
- TRP1 (phosphoribosylanthranilate isomerase): null, homozygous diploid, systematic mutation set PMID:20141603; null, homozygous diploid, classical genetics PMID:7958943
